# response to glucose

Organism: Bos taurus
Source: Gene Ontology annotations
Aspect: biological process
Evidence codes: IBA biological aspect of ancestor; IDA direct assay; IEA electronic annotation; IMP mutant phenotype; ISA sequence alignment; ISS sequence or structural similarity

Any process that results in a change in state or activity of a cell or an organism (in terms of movement, secretion, enzyme production, gene expression, etc.) as a result of a glucose stimulus.

Genes annotated directly (9):
- LPL (lipoprotein lipase): involved in, IDA (occurs in adipose tissue) PMID:4750859
- INS (insulin): involved in, IMP PMID:19098253
- SLC30A8 (solute carrier family 30 member 8): involved in, IBA; IEA
- FKBP1B (FKBP prolyl isomerase 1B): involved in, ISA PMID:12508222
- MAFA (MAF bZIP transcription factor A): involved in, IBA; IEA
- PFKL (phosphofructokinase, liver type): involved in, ISS; IEA
- ADIPOQ (adiponectin, C1Q and collagen domain containing): involved in, ISS
- GPLD1 (glycosylphosphatidylinositol specific phospholipase D1): involved in, IEA; ISS
- SELENOT (selenoprotein T): involved in, ISS

Genes annotated directly: involved in, IEA (6):
APOA2, GIP, HNF4A, IRS2, NEUROD1, THBS1

Further genes annotated to more specific terms (24):
AGER CYP7A1 ERN1 FSHB FSHR GPER1 IGF1R KAT5 KCNB1 MIR320A-1 MIR320A-2 MLXIPL OGT PCK1 PCK2 PRKACA PTPRN RAB11B RAB11FIP2 RPTOR SLC12A7 SLC39A14 UCP2 USF1

Identifier: GO:0009749
Synonyms: response to glucose stimulus
Parent terms: is a response to hexose
Child terms with annotated genes: cellular response to glucose stimulus (25)
